# 12714683-Table7

Organism: Homo sapiens
Source: Harmonizome dataset GeneSigDB Published Gene Signatures
Set type: PubMedID
Association: gene-PubMedID associations by PubMedID of publication reporting gene signature
Measurement: association by data aggregation

Genes (81):
ELOC, CYCS, CDKN3, NCAPD3, ANLN, IDH2, ATAD2, RECQL4, HJURP, LMNB2, PRC1, PSMD12, S100A10, SENP6, PBK, RAD51, UBE2N, CDC25C, RTN4, ARPC5, CCNA2, RUSC1, IPPK, PSMD11, DTYMK,
CKS2, NUSAP1, ACTL6A, KIF11, NPLOC4, CKS1B, RUMY2, SYNCRIP, ASXL1, SCAF11, MYC, PKLR, ZNF37A, SDK2, METTL2A, BIRC5, NEK2, ESPL1, CDCA4, CENPF, TMEM106C, MICOS10, PLK1, PDAP1, AEBP1,
ESRP1, CENPA, CXCL14, DAXX, NFATC4, MELK, ABHD2, FBXO45, NUDCD1, RMND5A, INTS8, TOP2A, UBE2C, CEP55, AURKA, DCAF6, IGFL3, BUB1, TACC3, LDLRAD4, CHORDC1, SDC2, CDCA3, MYLK, ASCL1,
RRM2, COL15A1, CDCA8, RACGAP1, SUSD6, INSIG1

Study: PMID:12714683
Link: http://genesigdb.org/genesigdb/signaturedetail.jsp?signatureId=12714683-Table7
